Structure: ABalppppa
Species: Caenorhabditis elegans
Database: Alliance of Genome Resources curated wild-type expression
Description: embryonic cell
Identifier: WBbt:0006316
Parent terms: is a embryonic cell

Genes expressed here (4):
- pes-1 (Forkhead box protein pes-1): (Nematoda Life Stage, in situ reporter) PMID:8162851
- elt-6 (Transcription factor elt-6): (Nematoda Life Stage, in situ reporter) PMID:11532911
- hlh-2 (Helix-loop-helix protein hlh-2): (Nematoda Life Stage, immunohistochemistry) PMID:9187144
- egl-18 (Putative transcription factor egl-18): (Nematoda Life Stage, in situ reporter) PMID:11532911
